Set: xenograft
Species: Homo sapiens
Database: Harmonizome dataset GeneRIF Biological Term Annotations
Description: Transplantation between animals of different species. (Experimental Factor Ontology, EFO_0003942)
Set type: biological term
Association: gene-biological term associations from literature-supported statements describing functions of genes
Measurement: association by literature curation

Genes (132):
LIMK1, ALDH1A1, TPM1, PTGES, MAPK3, PDGFB, CAV1, AURKA, LIMK2, CD55, DCN, BIRC5, BRAF, SIRPA, BRCA2, EYA2, SNAI2, PROM1, SRC, CXCR4, KLHDC8A, SPARCL1, STAT3, EIF2AK4, APOA1,
RICTOR, TP53, MGAT5, PRMT5, MMP2, CDH11, ANGPT2, KDM1A, LIF, IL17A, FGFR4, NANOGP8, CD79B, FH, TPM4, MIR30A, CASP3, MET, CLIC4, B3GNT7, KRAS, TPM3, MAPK14, PLCE1, SHH,
MIR10B, PIK3CA, LDHA, MUC2, ERBB2, CHEK2, FAS, FBLN1, MIR200C, MIR126, MIR497, HDGF, EPHB4, TERT, CCND1, AKT1, ITGA6, IL32, TLR5, TGM2, MYT1, AR, EMX2, MTOR, PLAU,
TIMP1, EGFR, TNFRSF11B, VEGFA, XIAP, MCM7, ESR2, PLK1, MIR199A1, DMD, MAOA, CD44, HK2, CFLAR, HDAC1, TYR, CD47, ATF4, MDM2, HDAC6, PTGS2, SFRP1, MMP14, PSMD9, ATOH1,
TPM2, IL1RAPL1, CDK4, MIR191, PTK6, NFKB1, DHODH, CLIC1, PARP1, WNT1, IGF1, RB1, KISS1, MIR17HG, CHEK1, TNF, MAPK1, CD79A, CXCL1, ST18, CDKN2A, NEDD1, IGFBP5, TLE6, FOLH1,
CXCL12, G6PD, PPARGC1A, TGFB1, BMP4, GDF2, ACSS2
